Compound: xanthine
Species: Homo sapiens
Database: DSigDB
Evidence: text mining of abstracts

Genes named with it (29):
- ABCA1 (ATP binding cassette subfamily A member 1): PMID 20592309, 23184810, 23261940, 24045154, 23453926
- ACKR5 (atypical chemokine receptor 5): PMID 23237655, 20660016, 20660016, 23322372, 23071567
- ADORA2B (adenosine A2b receptor): PMID 24090420, 24090420, 23892098, 20597030, 22119641, 23410161
- AOX1 (aldehyde oxidase 1): PMID 24358164, 23263164, 20842824, 24471099, 22167616, 23203137
- APRT (adenine phosphoribosyltransferase): PMID 24534114, 21111048, 24768956, 24932507, 20868700, 22308425
- ATP8A2 (ATPase phospholipid transporting 8A2): PMID 22496280, 22237252, 24940040, 22159911, 24534114, 24768956
- CASP3 (caspase 3): PMID 22944332, 21223510, 20021258, 24967305, 22316545, 22226974
- CDT1 (chromatin licensing and DNA replication factor 1): PMID 20817945, 20817945, 21869731, 21869731, 21869731
- CYCS (cytochrome c, somatic): PMID 19685356, 23000244, 21959625, 23953206, 23564450, 24187133
- DDR2 (discoidin domain receptor tyrosine kinase 2): PMID 21683458, 20426899, 21188209, 22798183, 24991532, 20603173
- DECR1 (2,4-dienoyl-CoA reductase 1): PMID 21325830, 19940258, 20061543, 21424583, 21850246, 21869731
- GGH (gamma-glutamyl hydrolase): PMID 20716488, 21357483, 24629268, 20415463, 24130159
- GPX1 (glutathione peroxidase 1): PMID 21480891, 20134238, 21911079, 24578313, 22226974, 21731461
- HBB (hemoglobin subunit beta): PMID 22447333, 20723561, 24406683, 24991532, 24609013
- IGKV2D-29 (immunoglobulin kappa variable 2D-29): PMID 24556147, 23892098, 24510716, 20597030, 24817533, 23877847
- IL6 (interleukin 6): PMID 24456641, 23498224, 23237655, 20362663, 23071567, 23936022
- INS (insulin): PMID 22447333, 23648570, 23237655, 22159911, 22351103, 20816762
- LDHA (lactate dehydrogenase A): PMID 23057326, 22944332, 20426899, 22226974, 22302021
- MPO (myeloperoxidase): PMID 21382705, 20332022, 21086025, 24377830, 21998617, 23717394
- NDUFA5 (NADH:ubiquinone oxidoreductase subunit A5): PMID 22546670, 19915948, 22718789, 22380686, 20724705, 22328667
- NPHS1 (NPHS1 adhesion molecule, nephrin): PMID 21316720, 20074011, 24103366, 21757641, 21757641, 23987145
- NT5C2 (5'-nucleotidase, cytosolic II): PMID 21486037, 24932507, 21907738, 22308425, 24130159
- REG3A (regenerating family member 3 alpha): PMID 24932507, 23315321, 21575198, 21907738, 22308425
- ROS1 (ROS proto-oncogene 1, receptor tyrosine kinase): PMID 20332022, 23715526, 22393988, 24271816, 23410161
- SLC7A1 (solute carrier family 7 member 1): PMID 21480891, 20043044, 20118678, 21945352, 20134238, 24271816
- SOD1 (superoxide dismutase 1): PMID 22214152, 23057326, 22758933, 23715526, 20723561, 22316545
- TNF (tumor necrosis factor): PMID 22716212, 20817945, 23184810, 24991532, 23322372, 23071567
- WDTC1 (WD and tetratricopeptide repeats 1): PMID 22682337, 24534114, 24768956, 24932507, 20868700, 22520023
- XDH (xanthine dehydrogenase): PMID 20645821, 21105859, 21978989, 21353569, 21110814, 21077683
